Organism: Homo sapiens
Source: Enrichr library PFOCR Pathways 2023
Set type: genes read from a pathway figure of a published paper
Resource: https://pfocr.wikipathways.org/

Genes (9):
IL12RB2, IL22, STAT4, IL22B, IL23R, IL12RB1, IL17A, STAT3, IL17F

Set: PMC8042267 F1
Study: PMC8042267
